Charcot-Marie-Tooth disease axonal type 2V
Drosophila melanogaster, Alliance of Genome Resources disease annotations

A Charcot-Marie-Tooth disease type 2 that has material basis in heterozygous mutation in the NAGLU gene on chromosome 17q21.

Identifier: DOID:0110178
Synonyms: autosomal dominant Charcot-Marie-Tooth disease type 2V; CHARCOT-MARIE-TOOTH DISEASE, AXONAL, AUTOSOMAL DOMINANT, TYPE 2V; Charcot-Marie-Tooth disease type 2V; Charcot-Marie-Tooth neuropathy, type 2V; CMT2V
Parent terms: is a Charcot-Marie-Tooth disease type 2; is a autosomal dominant disease
Evidence codes: IEA electronic annotation

Associated genes (1):
- Naglu (N-acetyl-alpha-glucosaminidase): implicated via orthology, IEA based on NAGLU (Hsa)
